Organism: Caenorhabditis elegans
Source: Alliance of Genome Resources curated wild-type expression

Genes expressed here (4):
- cye-1 (G1/S-specific cyclin-E): (Nematoda Life Stage, immunohistochemistry) PMID:12606285
- egl-18 (Putative transcription factor egl-18): (Nematoda Life Stage, in situ reporter) PMID:11532911
- elt-6 (Transcription factor elt-6): (Nematoda Life Stage, in situ reporter) PMID:11532911
- ten-1 (EGF-like domain-containing protein;Teneurin-1;Tox-GHH domain-containing protein): (Nematoda Life Stage, in situ reporter) PMID:15936327

Structure: ABplappapp
embryonic cell
Identifier: WBbt:0006324
Parent terms: is a embryonic cell
